Organism: Homo sapiens
Source: Harmonizome dataset HMDB Metabolites of Enzymes
Set type: metabolite
Association: protein-metabolite associations by manual literature curation
Measurement: association by literature curation

Genes (34):
LIPF, CEL, PNPLA4, LIPE, PNLIPRP2, CETP, CD36, SLC27A1, PNPLA3, P4HB, CPT2, APOA1, APOC3, LIPC, LPL, DGAT1, PNLIPRP1, LIPG, APOA5, PLB1, APOB, CPT1A, APOA4, MGLL, PNLIP,
DGAT2, CES1, MOGAT3, MTTP, LIPA, CPT1B, MOGAT2, MOGAT1, APOE

Set: TG(16:1(9Z)/22:6(4Z,7Z,10Z,13Z,16Z,19Z)/22:2(13Z,16Z))
Link: http://www.hmdb.ca/metabolites/HMDB49041
